Organism: Homo sapiens
Source: Enrichr library Rummagene kinases
Set type: gene sets mined from supplementary tables of open-access papers
Resource: https://rummagene.com/

Genes (49):
ADGRB3 AKT3 ATF1 BCL3 BLNK CDH1 CDK6 CIC CSF1R DCC DST EPHB4 ERCC4 EXT2 FAS FLI1 FOXP1 GDNF HIF1A IDH2 IL21R ITGB2 KDM5C KMT2D KNL1
LTF MAP2K1 MBD1 MLLT10 MTOR MYCN NF2 NOTCH2 NUP214 PAX8 PGAP3 PIK3R2 PMS2 PSIP1 RAF1 RNASEL SF3B1 SMUG1 SUFU TCF3 TGM7 TOP1 UGT1A1 XPC

Gene list: PMC5828192-oncotarget-09-10818-s002.docx-0-ABL2 ABL2
Study: PMC5828192
